Compound: PD001607
Species: Homo sapiens
Database: Probes & Drugs

Targets (11):
- CYP2C9 (cytochrome P450 family 2 subfamily C member 9): biochemical pActivity 4.6
- TSHR (thyroid stimulating hormone receptor): biochemical pActivity 4.4
- CYP3A4 (cytochrome P450 family 3 subfamily A member 4): biochemical pActivity 4.5
- HPGD (15-hydroxyprostaglandin dehydrogenase): biochemical pActivity 4.5
- CYP2C19 (cytochrome P450 family 2 subfamily C member 19): biochemical pActivity 5.0
- MAPT (microtubule associated protein tau): biochemical pActivity 4.4
- CYP2D6 (cytochrome P450 family 2 subfamily D member 6 (gene/pseudogene)): biochemical pActivity 4.4
- RORC (RAR related orphan receptor C): biochemical pActivity 4.9
- KDM4E (lysine demethylase 4E): biochemical pActivity 4.45
- ALDH1A1 (aldehyde dehydrogenase 1 family member A1): biochemical pActivity 4.45
- HSD17B10 (hydroxysteroid 17-beta dehydrogenase 10): biochemical pActivity 4.55
